SMAD3 (SMAD family member 3)
Homo sapiens, ChEA3, Enrichr query co-occurrence library

Content: the 300 genes that most often appear with the factor in gene lists submitted for enrichment analysis

Co-occurring genes (298):
NCOA3, JUN, MYC, BHLHE40, EGR1, PXDN, FOS, CDKN1A, CCND1, ETS1, TGFBR2, HOOK2, CD44, EGFR, STAT3, STAT1, DDIT4, PIK3R1, HHAT, RUNX1, NR3C1, THBS1, ZFP36L1, VEGFA, LRIG1,
IGF1R, DUSP6, ZMIZ1, AHNAK, GATD3, PRKCA, NOTCH1, JUNB, DDR2, HIF1A, FOSL2, AURKB, TRAF3, NFKB1, POLR1G, GADD45B, KLF4, SRC, SMAD7, BCL2, CEBPB, FN1, KLF6, FYN, TCF7L2,
NDRG1, TP53, BCL6, PLAU, GADD45A, CDK6, FLNB, TRIB1, SERPINE1, FOXO1, PKN1, FOXO3, IRF1, FHL2, NCOR2, DUSP12, SERPINB8, IER3, ID2, SGK1, RXRA, ICAM1, EPAS1, NRP1, PRNP,
DUSP4, LMNA, CAV1, MYH9, APP, ITGB5, ETS2, CTNNB1, HMOX1, SDC4, TXNIP, FOSL1, CTDSP2, PDPK1, NFKBIA, SOX9, NOTCH2, CCND2, PLPPR3, VIM, ANXA2, TNS3, PTK2, PMEPA1, PPARG,
CCL2, NRIP1, DUSP5, PHLDA1, PRKCSH, ACTN1, FGFR1, TPM1, TIMP2, TNFAIP3, RARA, ARID5B, ATF3, SOX4, VCL, DLEC1, FANCA, ARL4C, IL6ST, TGM2, ATXN1, JAG1, ZFP36, NEDD4L, BTG2,
RHOB, PLK2, CCN2, TGFBI, EPHA2, RGS2, CXCR4, ID3, FOXP1, ITGB1, CITED2, DPYSL2, ABCA1, SLC2A1, MYOF, ITGA6, IRS2, MAF, BTG1, ERRFI1, ESR1, ZFP36L2, CEBPD, PRKCD, CAPN2,
PTGS2, PRKCB, DNPEP, MET, CCN1, CELSR1, ANXA1, AHR, CD9, PLPP3, ZFHX3, RAB31, PTK2B, PFKFB3, BCL2L1, AXL, ATP1B1, RUNX2, LDLR, IGFBP3, GSN, SMAD2, CEBPA, TIAM1, ITM2C,
HOOK1, EP300, PLEC, ID1, SQSTM1, TSC22D3, SPRED2, SOCS3, HMGA2, CREBBP, PRKCE, MAP4K4, MEF2C, NEDD9, ENC1, EXT1, DHRS3, MRTFA, CDKN1B, TRIO, NFIA, IRS1, FNDC3B, PTP4A3, COL4A1,
JADE2, PMAIP1, RELA, ABL1, BCL3, LONP1, TINAGL1, PDLIM1, LPP, EMP1, GDF15, LPAR1, NUAK1, MAPK1, HSPB1, FLNA, NFKB2, TGFB1, SMAD4, TIMP3, MDM2, ATP2B4, SULF2, TGFB2, SVIL,
COL5A1, IGFBP4, LAMC1, PDGFA, NAV2, HIVEP2, JUP, HBEGF, PBX1, TGIF1, PRDM1, COL1A1, LIF, KLF10, LITAF, SMIM29, NFIB, SPARC, PLAUR, FAT1, PRSS23, F2R, CEMIP2, INSIG1, NFIL3,
PTPN1, CREB1, JAK1, MYO10, TGFBR3, DAPK1, RND3, MMP2, XBP1P1, BIRC3, APOE, JAK2, CHEK2, CSRP1, PTPRF, SATB1, NR2F2, FASN, CXCL10, IQGAP1, S100A10, LGALS1, TNC, MACF1, MGLL,
TXNRD1, VDR, SLC7A5, CYP1B1, AKT1, SOCS2, CLU, IL1R1, BRCA1, ABLIM1, NFE2L2, FGFR2, ZEB2, SORL1, EDN1, SERPINE2, RORA, ITGA5, PALLD, ZEB1, C1D, EGR2, GNPDA1
